Compounds and their targets, Probes & Drugs
Organism: Homo sapiens

compound I [PMID: 29351497]: RGS17 (inhibitor; biochemical pActivity 5.02)
PD174432: RGS4 (biochemical pActivity 4.03)
PD174431: RGS4 (biochemical pActivity 4.5)
CCG-4986: RGS4 (inhibitor; biochemical pActivity 5.06)
CCG-63802: RGS4 (inhibitor; biochemical pActivity 5.38); IMPA1 (biochemical pActivity 5.85); MAPT (biochemical pActivity 4.6)
CCG-203920: RGS4 (inhibitor; biochemical pActivity 7.27); RGS8 (inhibitor; biochemical pActivity 4.44)
CCG 203769: RGS4 (inhibitor; biochemical pActivity 7.84); GSK3B (biochemical pActivity 4.16); RGS8 (inhibitor; biochemical pActivity 4.08)
[14C]methylamine: RHCG (binding agent); RHAG (binding agent)
PD194060: RHO (inhibitor; covalent)
CCG-100602: RHOA (cellular pActivity 5.01); RHOC (cellular pActivity 5.01)
CCG-203971: RHOA (cellular pActivity 5.24)
PD193196: RHOA (inhibitor; covalent; biochemical pActivity 5.53)
WL-148210: RHODESAIN (biochemical pActivity 4.0)
PD241776: RHODESAIN (biochemical pActivity 4.24)
N-Benzyl-7-chloroquinolin-4-amine: RHODESAIN (biochemical pActivity 4.47); PKM (biochemical pActivity 4.8)
MMV006169: RHODESAIN (biochemical pActivity 4.64); PDE5A (biochemical pActivity 5.86)
MMV665875: RHODESAIN (biochemical pActivity 4.71)
MMV666072: RHODESAIN (biochemical pActivity 5.05)
PD188437: RHODESAIN (biochemical pActivity 6.44); CTSL (biochemical pActivity 5.47); CTSB (biochemical pActivity 4.72)
PD181307: RHODESAIN (biochemical pActivity 6.64)
PD138592: RHODESAIN (biochemical pActivity 7.54); CTSL (covalent; biochemical pActivity 6.96); CTSB (covalent; biochemical pActivity 6.51)
PD138586: RHODESAIN (biochemical pActivity 7.75); CTSL (covalent; biochemical pActivity 7.31); CTSB (covalent; biochemical pActivity 6.15)
PD138590: RHODESAIN (biochemical pActivity 9.31); CTSL (covalent; biochemical pActivity 7.96); CTSB (covalent; biochemical pActivity 8.1)
PD135976: RHODESAIN (covalent)
PD135978: RHODESAIN (covalent)
PD136250: RHODESAIN (covalent)
PD136252: RHODESAIN (covalent)
PD136254: RHODESAIN (covalent)
PD136256: RHODESAIN (covalent)
PD136258: RHODESAIN (covalent)
PD136260: RHODESAIN (covalent)
PD136262: RHODESAIN (covalent)
PD136264: RHODESAIN (covalent)
PD136266: RHODESAIN (covalent)
PD136268: RHODESAIN (covalent)
PD136270: RHODESAIN (covalent)
PD136272: RHODESAIN (covalent)
PD136274: RHODESAIN (covalent)
PD136276: RHODESAIN (covalent)
PD136278: RHODESAIN (covalent)
